Organism: Homo sapiens
Source: Alliance of Genome Resources disease annotations
Evidence codes: IAGP association of genotype and phenotype; IEA electronic annotation

Associated genes (1):
- MLH1 (mutL homolog 1): implicated via orthology, IEA based on MLH1 (Sce) | implicated, IAGP

Further genes annotated to more specific terms (2):
- FHIT (fragile histidine triad diadenosine triphosphatase)
- MSH2 (mutS homolog 2)

Disease: hereditary nonpolyposis colorectal cancer type 2
A Lynch syndrome that has material basis in heterozygous mutation in the MLH1 gene on chromosome 3p22.2.
Identifier: DOID:0070274
Synonyms: COCA2; familial nonpolyposis colon cancer type 2; FCC2; HNPCC2
Parent terms: is a Lynch syndrome
Child terms with annotated genes: Muir-Torre syndrome (3)
